microRNA set: GNRHR
Species: Homo sapiens
Database: miEAA, miRTarBase mature

microRNAs (3):
- hsa-miR-1-3p
- hsa-miR-124-3p
- hsa-miR-26b-5p
